Organism: Homo sapiens
Source: TFLink, small- and large-scale evidence (part 4 of 4)

Targets, continued:
TAF15, ELK1, NEGR1, BUB1B, GALM, PIR, HHEX, G6PD, ZNF175, GCGR, TOM1, COTL1, BBS2, SAP30L, DPH3, GALNT6, MYO1D, NPW, DGKK, CSTF2T, VAMP1, BACE2, ARID1A, ZDHHC18, CFAP206,
ZMYND12, PHYH, SKOR2, CDK1, SLC30A3, AGPAT1, MMADHC, TCAF1, HELLS, CLDN9, RBM33, RNH1, SF3B5, GGA1, RIMKLA, ZCCHC2, CATSPERE, NCKAP1, HMCES, KXD1, ZNF594, KCNS2, GXYLT2, TOMM5, PES1,
WDR48, CNIH4, KIF4A, VAV1, ARHGAP26, DGKB, KLF7, GABARAP, ASPHD1, KLHL17, SLC5A3, MLC1, ZNF266, PCBP3, ICMT, FAM76B, STRN, PLEKHG4B, ACADS, FKTN, C4orf36, CNOT10, KANK1, LRSAM1, PIDD1,
PSTPIP2, CLUH, SLU7, METTL21A, ASB2, OXSR1, EIF1, POMT1, SUMO1, NADK, TSGA10, ARTN, SLC35D4, ZNF771, PUSL1, OSBPL6, DOT1L, ZNF696, UMAD1, RLIG1, KCNA4, HYCC2, STIL, ZNF841, MCCC1,
HOXA11, GUCD1, ADPGK, TTC13, BTD, ZMAT1, UBE2O, AIDA, TMEM238, MED25, C2orf15, GPATCH2, BHLHE40, NTNG1, ZCCHC18, PRSS45P, COL15A1, AQP11, NPC1, BTBD7, DBNDD2, MYO6, KLHDC8A, TMEM8B, HEATR1,
SRMS, ANTXR2, SNURF, ZNF717, REEP6, ZNF138, CD69, PROSER3, TRGV1, PPARD, PRDX2, RAB3D, HDGF, ZNF649, FADS3, EVC, PYURF, SLC7A10, AHCY, ZMAT5, MRPL53, ZBTB21, KCTD4, RAD9B, FKRP,
MSH6, PEAK1, ANGPT1, SLC16A5, GPRIN1, EIF3G, CYB5D1, KMT2D, TINF2, ELFN1, DRD1, IGSF11, L1CAM, ADCK5, FEM1B, STMN3, NR4A2, TP53BP2, ZSCAN2, GPR3, RASGRF2, ESYT2, GPHN, MRPL57, MEIS3,
SPOCK1, CD164, FBN1, SLIT2, HDHD3, SF3A1, CBLN1, PITPNM1, PARVG, TRIM56, DHRS13, FYRD1, BCAN, COL4A6, STK32C, PCCA, IL4R, SLC71A2, CLN3, NDUFS8, AHR, ALKAL1, RAB36, NAPA, ST18,
RELT, TRAM1, HOXC5, MAP1LC3A, EIF4B, OAZ1, LOXL3, SCAI, DNAJC25-GNG10, PLXND1, SCMH1, DNAJC30, BMP2K, ZNF580, MTRF1L, ZNF583, LRFN2, TRPM7, SNX31, ZC3H11A, MSTO1, PDCL, IGF2BP1, KLHL36, NUP58,
SLC11A2, PHOSPHO2, PTPN13, NFE2L1, NSUN3, GUK1, CHM, WWOX, EEF1A1, NUP160, SCN3B, SEMA3G, CEP89, ATP6AP1, ATG13, ZFAND3, BOD1, ANTKMT, IKBIP, H2AC18, CFAP54, STARD9, SMIM10L2B, USP18, RPS8,
CLDN3, FAAH, GALNT14, NALF2, POC1A, IRAK1BP1, ZDHHC16, ZNF232, SLC30A10, DDX18, NDEL1, C6orf47, H2AC25, LMAN2L, PDGFB, CORO6, KCNS1, KRTCAP2, ZNF449, ITSN2, ADAMTSL3, SLC38A1, GRM8, GFPT1, AZIN2,
LARP4, STARD5, ZNF184, RAD17, FNBP1, NATD1, NRM, UBALD1, CFAP410, ZC3H12C, PPHLN1, LMNTD2, MNX1, EFHD1, XPO6, HTRA1, CSKMT, FOXP1, NUDT13, KCNT2, LRRC38, GHDC, DPM3, TMEM147, ADCY7,
RBBP8, PLEKHO1, UTP15, POPDC3, APBA2, LYSMD2, PSMA1, BMP1, TGFBR1, KCTD17, PRKG1, ZNRF2, LRAT, PIGP, ETV4, METTL24, PCCB, HOXA5, WDR19, PRR14L, EPM2A, MYH7B, USP40, ACTN2, PPIC,
C9orf72, KANK2, SLITRK5, CNOT1, ANKAR, SNUPN, IREB2, ICE1, TGFA, CFAP100, SLC27A6, SMKR1, BAMBI, HLTF, TXNL1, ZNF512, FBXW8, SLC9A5, BTBD19, MOB3A, TMEM80, STMP1, PPP5C, STMND1, NAPEPLD,
SLC25A16, PPP1R36, GTF2H3, PPARG, DDHD1, PMM2, LSM7, TMEM200A, NDUFS6, EXOC3L1, ANKRD33, CTC1, SUPT20H, DNAJB2, CFAP95, HOXB5, SH3GLB2, MFAP3L, EIF2B1, BRWD3, NTPCR, SYT14, ZNF713, GRPEL2, NUP42,
NOLC1, TSN, VPS39, JUND, TIPE1, TDP1, OXNAD1, KIAA1671, CD151, SLC35E2A, HOXA2, RPS18, OLFM3, GCH1, YEATS4, CDH2, DNAJC17, PAX3, FYTTD1, RAB4A, HECW2, ZNF736, MTX2, NEDD8-MDP1, MTFR1,
MT1X, RSPH4A, CLN6, CHMP2A, COXFA4, PTPMT1, USP25, DENND5B, PUS1, ST6GALNAC2, TLK1, SRSF6, ZNF12, PPP6R3, MED17, MCPH1, PPP4C, USP45, TBXA2R, RNGTT, AK2, CSPG4, GALNS, MGAT2, PROX1,
DIDO1, NUP62CL, UTP3, LIPT2, GALNT11, KHNYN, ZNF782, FEN1, DMXL2, ZNF577, CD47, TXNDC9, CCDC82, ECSIT, NMB, IL23A, CAMSAP3, CTSA, TNIK, CDC23, LBX1, XPNPEP1, EEIG2, SYN3, CNGB1,
ZNF616, CD302, KBTBD6, ACER2, TRPM3, ZNF24, SOCS5, BLM, TMEM161A, SEPTIN11, CLTA, COL4A1, ARHGAP40, MFN2, BNIP3, RHPN1, ZSWIM9, FGFR3, NRG2, SYP, ERCC6L, PEX7, OPHN1, CFAP58, ARHGAP42,
UTS2B, MACROD1, FASTKD3, ORMDL3, DCAF16, DCBLD2, PLSCR3, CCDC137, DIP2A, TUBB, SPATA6, PTBP3, GANAB, XRRA1, TGFB1I1, USE1, ACAP1, NRG3, SDHAF4, CNPY3, CERS5, SLC35E4, GNAQ, PYCR3, ECD,
MAP2, ATOX1, MARVELD2, TRMT44, PRDX1, MCAT, CCDC88C, SCAF1, TSEN15, EIF2B2, R3HCC1, TOPBP1, ZNF500, LEFTY1, RHPN2, SCML2, D2HGDH, SPATA24, RWDD3, ERO1A, COMMD6, ARID3B, KLHDC10, PKDCC, ARL6IP5,
ZNF653, PIM3, CKLF-CMTM1, IQUB, ZNF552, KDM2B, ZCCHC8, JAK2, PAFAH2, ESR2, CD99L2, CD83, NAP1L1, PPP2R2A, MKX, RPUSD1, PTK7, ZNF3, ZNF709, PPP2CB, SHANK3, MED12L, ZNF592, RNF14, FJX1,
CHORDC1, WRAP73, CDC42BPA, TMEM41A, ARHGEF12, AKAP11, PIK3R2, SCAND3, CYB561D1, CD40, PTCD3, ACYP1, KIF5A, TRPV3, TAF5, PRKCSH, YIPF4, GABBR2, PDCL3, POLG, KIAA1217, ACTR5, EMSY, TAPBPL, EXOSC1,
GDF6, CHP1, EIF2S2, TRNT1, MED18, PIP5K1C, IFRD2, AKAP3, MICOS10, TEAD3, FAM20A, PSPH, ENTREP2, ATP6V1H, BCAS3, FAM221A, GMPR, RBL2, METRN, PDPK1, SCAMP4, MYL5, SAR1B, TM6SF2, CHIC2,
RBM24, CEP41, NRDC, GINS1, CBR1, ITPRIP, SLC35G2, FGF13, CENPU, MIS12, HDGFL3, VAMP4, SLF1, CDK18, KIFAP3, ADAP2, DET1, ATP23, MEIKIN, PAX2, PRRT3, ATAD3B, MAGOHB, GLB1, SETD1A,
IQCK, LIN52, PCSK4, CYB5B, ATP2B2, RBBP6, NPRL2, KNDC1, TMEM221, TM2D2, ADGRG3, DZIP3, PHRF1, TMEM9B, LLGL2, MID2, CD320, SANBR, CACNA1D, FLYWCH2, ZNF792, HOXD13, RPL22L1, PITX1, ZNF678,
AFAP1L2, DTWD1, CEP95, PROS1, RAD54B, NFKBIE, EGR1, AK7, RRAS2, CRNKL1, IFT74, ARPC3, BAZ2B, PPP1R13L, KIF1A, NRIP2, FER, RPS16, CEP57L1, CAMKK1, ATG16L1, ATXN7L1, FSD1L, ATP5PO, RFX4,
SIRAL1, PUM3, PLEKHA6, CR2, TBL3, ERP44, ETV5, SHOC2, LTAP1, LAMTOR3, ATN1, ALOXE3, STX11, UQCRH, CLK2, CILK1, IL17RA, PHC1, TPRA1, MTHFD2L, FANCD2OS, YIPF2, CSTF2, KIF3A, CEP15,
C3orf38, INSIG2, RABGAP1, PHB2, IFT70B, CASC3, COA5, CHAMP1, MAPK9, KCNA2, ZNF839, RIPOR2, YWHAZ, GPRASP3, UACA, UCHL1, CREBZF, SIGLECL1, NUDT9, GATAD2A, MAPKAPK5, REV3L, CWC25, ISG20, PLEC,
KIF3B, NGEF, RAB39B, HSPH1, KPNA2, EIF4A1, UNC13A, PGS1, KANSL3, WDR4, BCAT2, GRK6, SLC45A4, DHRS12, SDHB, ANKRD7, TP53TG5, SETD7, ERC2, GPLD1, FCGRT, WDR43, GTF3C4, ABCA5, VPS45,
CUL2, DHRS3, TPGS2, WDR35, ZNF625, NEU1, CRYBG1, ZNF354C, CHD2, ADSL, TPD52L1, CLCN2, ADGRB3, LSM14B, CEP20, GALK1, MAP3K15, NHLRC2, PRKCE, FSIP1, SNX16, ATP5ME, SLC12A4, HDAC9, MBTPS2,
CHN1, GMDS, RIC8A, KTI12, INCA1, ZKSCAN3, DIXDC1, SYT5, MIA3, PSMD9, LRP10, ANKRD13D, ALS2, SHISA2, ARHGEF28, KANSL1, LLPH, ZNF480, ADGRG4, MORN4, PCNP, BANP, IFT88, PGM2, RAB11FIP1,
FAH, ADNP, SMARCC2, GPX1, RANGAP1, PROM1, NVL, GSTZ1, SETD9, IGF2BP2, NT5M, RGMB, CCNJ, AK9, SCNN1G, FASTK, CLCN6, BRSK2, MIS18BP1, RBSN, ADRA1A, FBXL9P, ADAMTSL4, DENND2A, MSANTD3,
NUMA1, NSA2, EXOC8, SEPSECS, ELP6, YY1AP1, CCHCR1, PRC1, RBMS2, PROSER1, TMEM87B, SP5, CERS4, PTCH1, FXN, CHRNA7, PTCD2, C19orf48P, PPP6R1, DAAM2, TDRD7, SMTN, RBL1, PISD, ZNF491,
MYT1L, GPR85, SERPINB6, CSK, PHYHIPL, ZC3H7A, LSM14A, DTNA, LILRB3, ZNF699, ERG28, WDFY2, ZBTB16, CISH, GUCY1A1, LGMN, HUS1, C18orf21, SEC13, MARF1, GNG8, DNAAF5, NDFIP1, SGK3, CHADL,
TTC8, CCDC78, KIF20A, CDK4, PCK1, FAM219A, ALDH18A1, SMIM8, TPX2, CYP4V2, NCAM1, AP4S1, SLC18A3, DARS1, ZBTB18, PXN, EFCAB13, DLG4, BLTP1, NEBL, KNSTRN, CYP2E1, UBB, ARMCX5, MBP,
DERA, UTP6, HIC1, NFE2L2, SCGN, YTHDF3, SRF, VGLL4, SAMD4A, LMCD1, GEN1, B4GALT5, HACD4, SUSD6, NDUFA11, TP73, ALG12, PLB1, SLC46A3, YY1, TTI1, ANP32B, CFAP99, NKAP, FBXO32,
SVIL, ZAR1L, ZNF746, LRRC52, ILDR2, GRM6, ADNP2, SFMBT2, FAM135A, IWS1, SERPINF1, SLC44A3, DUS3L, ZFHX2, NDUFV3, HK2, TH, PHLDB2, PAXX, POLR3C, COG5, SRSF2, GBF1, HDAC2, ACP2,
TNIP2, SPPL3, G6PC3, TMEM63B, ARPC1B, RGMA, PATZ1, ZNF524, LPAR2, ZNF117, TBCC, PFKP, UBALD2, CHSY3, SPOUT1, RMDN1, NUDT8, QTRT2, MON1B, FBXO21, KDM8, PABIR3, PCGF2, PSME2, TRIM13,
HASPIN, HRK, SNAP25, SIDT2, QTRT1, SLC71A1, NONO, TENT5A, MTMR1, PDE4A, RBBP7, SH3BGRL, ESS2, SYNCRIP, LMX1A, ZNF862, ALDH7A1, VIPR2, RNF123, IRF2BP1, TMPPE, AGPAT2, USP13, BCKDHB, NMRK1,
HOXC6, EBP, PDCD11, TMEM65, SFRP4, H2BC26, ANKHD1, GATAD2B, MPST, TNFRSF19, GLA, NIN, SALL1, CORO1A, POLE, MYB, OLA1, CNRIP1, H2BC11, SEMA3D, URI1, MX1, SOCS3, GOPC, MRPS22,
LBH, EHD2, CBX2, MAPT, SNRPA, C1R, ST3GAL6, ATP8B2, CHKB, HPF1, ZNF248, SOX12, BEAN1, TAF11, TBCE, FADS2, CAB39, PLCXD1, FRRS1L, OSBPL7, NAA15, FGF19, SYMPK, IGDCC4, ERH,
PTPN6, BTRC, ZNF177, MTLN, DNAJC2, ACO1, CPTP, ACSBG1, MED23, BBS1, GPHRB, TUBG2, FNBP1L, MCM7, IPO13, PEX1, HCN1, MZT2A, DNAAF19, ITGA6, ABCA7, ELK4, RABGGTB, AFG3L2, ATXN1L,
NIPA1, PON2, PDXK, INSIG1, HOXD3, FAM50A, THOC5, TXNRD1, KAT2B, ZFP3, ARPC4-TTLL3, ZNF549, KCNQ1, DCAF11, TNFRSF14, NXPH4, SPHK1, ZNF384, RHOD, GAL3ST4, FBN2, BLTP3A, SUPT6H, PTPN11, ZNF550,
PRPSAP1, ARL11, BARHL2, SPSB2, SCN5A, BET1L, NDC1, AHNAK2, PIGBOS1, HK1, RPAP1, IQGAP1, PWWP2B, ABHD10, GARNL3, KCNK3, ACBD7, ERRFI1, VPS16, CHMP4A, SUPT3H, IFT80, GATC, ZBED6, GTF2H2C,
RHCE, ALDH3B2, SEMA4D, EXOSC2, DLG3, USF2, COL14A1, ZPR1, CDAN1, EVPL, SHBG, GLRA1, BCOR, PRMT3, SNRPN, TRH, KCNA1, ZNF780B, NUP35, RCC1, ZNF277, PPIE, BSDC1, MRPL46, ZNF558,
USP33, CALM1, AHCYL1, TMEM132B, LARS2, SNAI2, TMEM222, SUPT5H, HAUS2, GALNT1, STX16, RPL11, KRCC1, DPF1, ACTN1, SCML1, PABIR1, JUNB, PRMT2IP, IDS, SLC35F3, KCTD5, SLC40A1, PWP1, EHD1,
RNFT1, ZSCAN29, HIVEP2, ZNF684, KCTD7, C8orf76, PTPA, RINL, ARMC6, SIAE, AP4M1, ZNF624, MRPS18A, HACD1, DRAM1, CALR3, FBXO2, AMFR, CSNK2B, ZNF225, CTIF, TCFL5, KCTD15, EDN1, RFX2,
ANKRD31, MRPS14, BAZ1A, FOXF1, MAPK14, CUL5, RPP25L, TGFB2, URGCP-MRPS24, NOP16, RHOBTB2, CDK8, ARLN, ZFP30, TJP3, SPMIP5, LMNA, NUDT2, PDZD7, FKBP10, GBA1, TAF4, LIN54, ZFTA, POLD4,
LMBRD1, KCNH5, GOT1, IQGAP3, RFX6, ACOT7, HSDL1, TM2D3, HSBP1, ZC3H12A, REPS2, MLPH, SH3PXD2A, COPB2, RECQL5, NAV3, E2F7, WNT3A, COQ10B, TOX4, MBD3, SYNJ1, GRM2, DDX49, KTN1,
ZFYVE16, CTNNAL1, ZNF444, EIF3K, ANKRD6, HNRNPH1, NUP155, ETV1, PPOX, TMEM33, PCM1, DYDC2, TMOD2, HPCAL4, NFATC3, L2HGDH, ZNF79, C2orf69, CEP135, TMED1, NKD1, MYO1E, KIRREL1, ING1, SLC3A2,
MTERF4, AGO3, DHX36, CAMSAP1, SERINC1, EME1, RGS10, RABL2B, HTR7, WDR86, PGM3, PHAX, IL1R1, MFF, SCN4B, AGPS, PDCD5, ATP6V1E1, CCNG1, RPUSD4, PTPRE, PFAS, TRIP12, MAPK8IP3, CBX6,
TULP2, PDE8A, PHF14, TGS1, MASP2, SLC14A2, BMPR1B, GLYR1, YWHAE, WDR93, MRPS12, LIMA1, ZNF142, AGBL5, DMRT3, IDUA, UBC, MT-CO1, H1-0, SUGT1, LYPLAL1, ZNF292, KIF5C, CAMK2B, PTOV1,
MCOLN1, PRKAR1A, PNN, SMARCC1, SVOPL, LRIF1, DNAJC27, HEXIM2, FN1, BCKDK, C6orf136, KCNJ11, VPS37C, TENT4B, SOX5, ARPC5L, SETBP1, NAB2, TMEM150C, STK11, RCAN3, B4GALT2, KRT10, NOAZFP, STYXL1,
IFI27L1, CHCHD6, CORO2B, PLEKHM2, TRIM25, PGBD2, CDKN2C, IGDCC3, NR4A3, DMXL1, FDFT1, OGT, ZFP90, PORCN, NDUFA12, CCNL1, ARIH1, TMEM14A, RHOU, CIART, SIL1, ANO4, NR2C2AP, RDH5, NIPAL3,
SNX6, ZNF81, TACR1, ADAMTS18, COL7A1, CXXC1, TIGD5, CCK, PPP1R37, RPLP0, HS3ST3A1, FBXO48, SLC35A4, TRBJ2-6, GCLC, CHRNA4, CNGA1, IL11RA, EEF1D, TRDMT1, HSPA5, KIZ, OSBPL8, PGBD1, ZNF23,
TRPT1, GTF2F2, USP30, GPRC5C, PAAT, STK32A, TBC1D8B, EP400P1, FERMT2, DOCK7, ZNF778, PIH1D1, TPH2, FOXA1, CR1, TZMP1, LYST, NCAPD3, TUBA4A, IZUMO4, PKD2L2, TUBA1C, CTBP2, SH3BP1, DNAJC7,
L3MBTL3, CAMK2G, TEX38, MVB12B, VCPKMT, ZNF790, MT1H, RNF150, CDK11B, CZIB, GRIA2, DGKA, DEF6, NDUFAF8, CABYR, SPOPL, AAMP, E2F5, H1-8, CCDC124, UBE2E1, FPGS, NUMBL, APPBP2, SETD3,
FGGY, PXDN, RCOR1, PARP10, DGKH, NCEH1, IMPA2, LIAT1, DEXI, CAGE1, UBR7, MTA1, ADGRA3, MROH6, FBXL18, TRIM8, RNASE11, SPRED3, THEMIS2, TLE1, SKIC8, PRPF18, MRPL38, FLT3, VPS26B,
CRLS1, NRN1, ATP1A3, CYBC1, GTF2IRD2B, ZBTB3, GDF11, KIFC3, ZNF638, KIF21B, PAG1, MTA2, TMEM60, NEK2, CCM2, NR1D2, ARHGAP33, KLHL29, CD247, NEO1, NOM1, CPNE7, TRIM69, SALL3, DACH1,
TATDN3, SLC16A1, RASL11B, NCK2, CNKSR2, PHKG2, HEBP1, LINC02693, TST, UBE2D3, GNA12, HES1, PITPNC1, TRADD, PFN1, DMPK, FBRS, PARP1, TIMM8A, NPTX2, CCDC191, PSMD4, SRRM1, L3MBTL4, ACVRL1,
ACTB, FBXL14, LRRFIP2, H2AZ1, RAD51D, RNF138, CCT2, SNAPC1, CDC20B, DMRTC2, DHX33, TMEM79, PACSIN1, ZKSCAN5, STRADB, KLHDC4, DDX28, IFNLR1, CELF2, DIAPH1, SBNO2, PTGR2, PDAP1, ZC3H8, STK24,
POLR2M, SOS1, SLC27A5, LSAMP, SOWAHD, ADCY6, PRR5-ARHGAP8, EIF2B5, RO60, MAD2L2, AFMID, NAT14, SPATA4, CLHC1, CRYL1, ATF1, COLGALT1, SUGCT, TAF7, RERG, P3H1, RAB9B, AREL1, MRPS34, NUTM1,
PCNA, SRRM5, KLC2, MYG1, MYCBP, MAP2K4, TMEM214, ZNF845, ZNF747, PRKCA, RIPK2, NANP, WNT5B, PTHLH, MYO9B, RABEP1, ENDOD1, CCDC57, FITM2, ASIC1, ENTPD5, ANAPC13, DLC1, KIF9, ARRDC3,
RAB2A, ZNF675, TIGD6, HNRNPF, BCAR3, LMTK1, SMAD3, SMAD4, ZFYVE28, ANLN, CUL1, CLDN6, PGBD3, HR, HOOK1, CPM, MRTFA, HEPH, MDN1, SIRT6, MRPL47, SCO1, NDUFV1, ASH1L, TRAPPC14,
ZNF543, CDV3, MSL1, MYO10, RPL29, SNAPC3, UBTD2, C3orf18, SLC20A1, DXO, PODXL, CACYBP, NEIL2, DRC4, RPS3, ANAPC4, ZKSCAN2, CCDC184, ZSCAN20, UBXN2A, PARP12, PURB, TGFBR2, FOXO6, UBA2,
NBEAL2, ARHGEF2, CREB3, MBD6, BSCL2, KBTBD3, ADRA2C, ZNF75A, MRTFB, CH25H, NAXD, CCDC7, MSRB3, PFKFB2, MINDY1, SPATA2, LINGO1, MCTP1, GLS2, CCDC85B, ZNF557, CELF6, SRCIN1, CENPA, SUN1,
RALY, CASP6, MEPCE, WDR62, ELMOD1, SLC4A8, HOMER1, ARPC4, HIRIP3, DHPS, C6orf62, PEMT, ING4, IL15RA, RANBP9, DHRSX, DNAJC3, WDR33, APH1B, DSE, ZNF428, TLE3, RPH3A, TESC, RGS9,
TRIP10, TSC2, DUS2, FBXO16, UPF3B, AP3S2, DYNLL2, UCP2, ZNF418, PIGC, SPTBN4, KCNB1, FBLL1, SCUBE1, CAT, DTD2, SYT7, PEX19, NDUFAF2, N4BP2, FOXC2, CCT6B, TXNDC16, VSIR, THAP11,
ARL8A, LRBA, ACBD4, H2BC15, S1PR5, SEMA3B, PAM16, TRIOBP, RGS3, ZFP36, HTR6, DUSP18, PIP5KL1, ARFGEF1, GTF2F1, IFITM3, FFAR2, CRYBG2, COA1, CRCP, ZNF217, GOLGA7B, MERTK, LGR5, NUBPL,
ABAT, PRPF6, PHF20, ADGRF5, HSD17B11, APOLD1, MAP6D1, AIP, TIMM29, RANBP3, OARD1, MIB2, BPTF, ABLIM2, TAX1BP3, PRSS36, RIIAD1, FRAT1, CDCA7L, PRKAA2, PNO1, TARDBP, SOX8, ATP8B4, LRCH3,
PRRT2, SERP1, DKKL1, KLHL9, ALDOA, MDGA2, PRKRA, ITPA, RPL36A, ARHGAP8, YME1L1, LMO7, MISFA, KLHDC1, NKAIN3, PRUNE2, CCDC174, TTC22, EPHB1, CORO1C, PAX5, CHCHD2, LDLRAP1, H2AC14, UAP1,
RCL1, RPL23, MEGF10, EMX2, EID1, TRBV5-5, C1QL2, FHAD1, KCNJ5, LCMT2, L3HYPDH, CYB5R5, DROSHA, NXN, XPO7, STX1B, SEC24D, RAB12, WDR11, PSMC6, SMARCD1, CD300A, MCM5, HSPG2, ANKRD13A,
SHLD2, NANOS3, WIPI1, FMN1, GLUL, CUX1, MLLT6, PLCG2, RSAD1, ABHD12, ATP6V0A1, CSTF1, UBE2C, BIRC6, SLC4A7, SLC25A21, GPT2, DNMT1, MAT2B, MEX3C, SOWAHA, TECPR2, MZT2B, IGSF10, DKC1,
METAP1D, AXL, ZNF704, MAP3K12, CGB7, HAUS4, TOMM20, PRRT4, STX10, AMMECR1L, CHST11, LYPD3, SP8, CCDC160, RASIP1, GGN, ZNF484, APRT, DONSON, PSIP1, EIF3D, RETSAT, PHF13, VAMP2, CSNK1G3,
SPPL2A, SLCO2B1, TRAPPC4, ZNRF3, TMX3, NDRG2, PICALM, PREX2, EVA1B, TMBIM4, WDR5B, TEAD1, GLRX, STEAP1B, KAT5, ITGB1, VDR, SLC25A42, MARCHF10, RAPGEF4, ACAD8, SYNE1, RAB18, MGRN1, PLLP,
ZSCAN5A, ZNF674, LAMP1, RFESD, COPS6, TPPP, HS3ST5, NRP1, C15orf40, MUC13, AR, PTK2, MSH3, UQCRB, HKDC1, SHTN1, MRPL33, TMEM177, EPB41L1, DENND2D, POM121L2, WDR31, THBS4, BORCS7-ASMT, TSNARE1,
NXF1, LRRC43, TM4SF1, ZNF7, PPP6R2, SPRING, OCRL, PMAIP1, ZNF571, TMTC2, EYA3, ZBTB42, CARD19, BTK, EIF4E, RIMOC1, ZNF700, SGTA, SDF2, ZNF200, AUNIP, BSX, DEGS1, FZD2, GPATCH2L,
TMEM52, SLC52A2, TP53INP1, GBX2, FNDC10, CHST12, CPSF7, RNF144A, RARA, DDAH1, MSRB1, ZNF112, ZNF669, SEC23B, NPAS1, SEM1, GOLGA3, TMEM258, C12orf42, RALGPS2, TEX261, PTDSS2, PPP2R5E, FAM228B, FAM193A,
SLC25A20, NDRG1, BAG4, MAX, RIBC2, GPR162, DSP, NME2, COPS2, TSPAN17, HJV, SV2A, PTRH1, CACNA1A, CRIM1, CENPL, TAP2, VPS51, DOCK4, CAMSAP2, SVBP, KRTDAP, PIP4P2, BTG2, CCDC66,
DPAGT1, TAB2, ZNF141, SFSWAP, GFI1B, UNC50, DIPK1B, SHD, IQCN, CYCS, GALT, TMED9, CHD8, CEP350, SYAP1, SHC4, GZF1, SERTAD3, YJU2B, B3GNT4, PEX2, ATP2B4, NECAP1, AMIGO2, MAGI2,
PHYHD1, DOK4, ENO4, CYP4B1, PDE4B, TTC32, BTG1, USH1C, PDK3, ZDHHC24, PPIP5K2, ANKRD11, NTAQ1, RRP15, SLC7A4, SHE, ATF5, PAPSS2, PAX6, SYNGR2, XYLB, ACTR3, FLAD1, SYDE2, SPMAP2,
FARSB, MDK, RBM19, RIDA, GPSM2, STK3, MEAK7, SACK1H, RAB8B, FLYWCH1, SLC12A8, KHDC1, AFF3, FLT1, CMTM8, CALCOCO1, LAMTOR2, MINK1, NT5C3A, CREBRF, TEAD2, MYL12B, HIGD1A, OSGIN2, RNF135,
ANKRD33B, MCM3, HUWE1, CXCR4, MRC2, LRRC32, ALDH6A1, TMEM267, ASAP1, GNAO1, HNRNPA3, WDR12, MTMR10, COX11, GGNBP2, IL5RA, SLC35B3, RBM25, FSTL1, RFX7, DENND10, NAPG, FAM50B, LZTR1, ASAH1,
FBXO30, NOC2L, RHBDD3, ZNF485, DLL4, ARIH2, WNK1, VASH2, PRR36, ASF1B, RFTN1, ZCCHC10, U2AF1L4, PGPEP1, PAK2, BTBD10, DKK1, RNF217, ZNF17, BCL2L1, STIM2, TMEM158, ATRNL1, N4BP2L2, APMAP,
CTDNEP1, SPAG8, ANKIB1, CMIP, PGD, PNISR, COX19, TRAPPC1, RPL27, EHBP1, ING3, SENP2, RFXANK, CAPRIN1, TNS2, NUBP2, PKP2, ANAPC16, TMCC1, HAUS3, BPHL, C1GALT1C1, GXYLT1, KCNJ2, ZNF615,
PFN2, PCNT, TMED10, NFIX, ATG14, PLA2G12B, SNX8, ADCK2, MICAL3, DENND4B, STRN4, ZNF562, TMEM266, ROR2, CPSF3, DVL2, RRP12, UBE2V2, HOXA3, RASSF5, USP10, DHTKD1, IDH3B, PSME1, NFKBIB,
METTL1, FAM216A, ZNF66, UBE2H, DTNB, LRRC42, NREP, LARS1, ZNF665, ARMCX3, MRPL15, PADI2, LRR1, RHOG, TMEM170A, STK26, RTKN2, ERICH6, PSMD5, CRMP1, EIF4ENIF1, TRAPPC6A, UGGT2, SF3A2, REXO1,
GPRASP1, FHOD3, CCDC8, FTO, NDUFAF7, B3GALT2, WFS1, ASL, IFTAP, PIP4K2C, LSM1, IRF1, RNF5, EMC8, SGCE, ALDH3B1, TCEA2, SSH2, SAMD5, COPS5, CD200, MAMSTR, ZNF417, ERI3, PAK4,
USP48, E2F3, WTIP, DNAJB1, EIF2AK1, MTR, FOXL1, ZNF710, RNF157, H2BC4, NUF2, ZBTB7B, PRKCI, SF3B4, KLHL42, CHURC1, AKAP10, SELENOM, DPM2, WNK3, CDC42SE1, UGCG, CFAP65, PDZD9, ELOVL1,
ZNF570, NSMCE1, GFY, KAT8, PATL2, ACD, GNAI3, CHD9, MXD4, NDUFA6, IL12RB1, MXRA7, SULT1A1, NDOR1, MAP2K1, NLGN1, ECHS1, FERMT3, PTGR3, BACH1, FTSJ1, CMSS1, MIMS1, ZNF83, KBTBD8,
CFDP1, SPRYD7, IFT52, KAT6B, IMMP2L, HPCA, GNG2, PAXIP1, NACA, HTR1E, STX18, PITPNA, B4GALNT3, GUF1, RC3H2, MRPL20, PDS5B, CTPS2, BORCS8, POLR2F, ANXA11, NUDCD1, MIDN, CEP78, GRM1,
CARHSP1, SERTAD2, CRKL, MED29, DDX51, NR1H2, DDX55, SIKE1, ZNHIT2, TYW1B, CGN, ZNF223, MTRES1, SEMA6A, SLC9B1, MRPL42, TRMT11, COX10, MKLN1, HHIP, MYO1A, PON3, CREBBP, MT1F, ELAC1,
TIMM9, TMEM190, GADL1, EPB41, FAM174C, TBX6, NUAK1, JAM3, SP3, CANX, DNAI1, BCAP29, DNAJC1, CD8B2, CCDC80, HBS1L, CBLB, MGAT5B, LRP3, SRPRA, CISD2, ATP5F1C, LARP4B, KLF10, SPPL2B,
CIAO2B, PRPF38B, NDUFS2, UFD1, ALG2, MAPK8IP2, HBP1, VPS13A, ABCF3, HNRNPK, POU2F2, FAM13A, NECAP2, BRWD1, FGF2, LMTK3, PHKB, ST8SIA6, IBA57, ZDHHC2, DDA1, PCGF3, RPL7A, UBR3, HIBADH,
POLR2L, DUSP4, ZBTB34, TIAM1, RAB14, TMED7, C11orf71, PARP3, AMBRA1, TUBA8, EDARADD, SNX21, LAGE3, ANG, ABHD2, ATF3, SKA2, HCFC1R1, CREG2, ECE1, NKIRAS1, PTMS, MAPKAPK3, GYG2, LPCAT1,
COA8, RUBCN, PHF12, POLR3F, GART, CIAO3, RAB11FIP3, SDHAF2, GGA3, PIGN, TMEM256, TJP1, TBC1D15, ZNF280B, PAPOLG, DICER1, PLEKHB2, CCNF, GPR39, COMMD10, IARS2, OTUD5, HYPK, WDR20, PSMD13,
MIF4GD, NFAM1, CSNK2A1, JPH1, EGR2, POU4F3, LIMK2, NRBP1, MDH2, ATP2B1, SOWAHC, LONP1, PIGZ, C9orf43, NMRK2, MEF2C, CHEK1, PLEKHG3, KCTD6, FTH1, BDKRB2, VMP1, DHX35, WBP1, STAT2,
SCG3, EIF1AX, GMNN, IFT20, CRLF1, HIPK2, TAF1B, MAST4, PTPRJ, ATRIP, CLCC1, CLMN, BTF3, ST6GALNAC3, MIF, RBM18, ZFP37, ARMC8, TRIM41, TBX2, CENPN, NUDT1, C5orf47, UQCR11, TCEAL3,
SCAP, TTYH1, NOX5, STARD7, LAMTOR5, TCEA1, HPS5, BRD10, DNAAF4, COL23A1, PRKG2, PABPN1, ZSCAN26, TIMM17A, BCAT1, NR2F2, ERO1B, ZNF302, CARNMT1, ZNF385A, VPS33B, NOL3, ZNF528, APBB1, NT5C,
MIMS2, INSYN1, SLC25A18, PKN2, FAM81A, COX7C, ADD1, LRRC37A3, TP53BP1, RXRA, TRPC1, CSHL1, EFNA3, RGS7, TALDO1, ZNF436, DNAJC25, NCOR1, DERL1, MT1M, PPP3CA, INTS11, NUDT10, MUCL3, LANCL2,
FANCC, TIGD1, RIMS2, NME6, KDELR2, NIPSNAP3B, GRIK3, TYSND1, WTAP, RASAL2, RUSF1, EBNA1BP2, CCDC25, SUPV3L1, TRIM67, SHPRH, TMEM120A, PHF2, SNCA, ZC3H7B, HSD3B7, METTL3, H1-10, MCHR1, HES4,
TMTC3, RAP1GAP2, CHRNA1, TSNAX, NDUFA8, ZNF559, PLEKHA5, NR2F6, RFC4, MADCAM1, PI4KB, S100A11, ACAD10, UBXN6, CRB2, EIF2AK4, CLSTN1, PLS1, PRODH2, DCP1B, PROCA1, PEX12, XRCC2, TTC16, TRMU,
CCNK, FAM177A1, KDM4B, MEMO1, ASB7, GALNT7, CASP9, CCDC18, SIPA1L1, ZNF707, ELMO2, SYNGR3, AP2A1, XPA, KLHL21, UBIAD1, MINDY2, RAD51, DCAF15, SMDT1, EML2, TEFM, KCNH1, TUBGCP6, ZNF766,
PPM1F, IL17D, RFXAP, CIMIP5, FZD8, ARRB1, ZNF143, GLT8D1, TAS2R14, DCAF6, POLE3, RCOR2, MECP2, KCTD1, EPB41L2, FIZ1, MAP3K13, TNFAIP8, RSRC2, SAXO1, PSMD1, CES3, LITAF, GPR155, HSPA2,
PTRH2, PYM1, SUCO, PNPLA2, MEST, NGDN, PSTK, PALLD, RASGEF1B, LYRM9, BRD8, NBR1, RWDD1, CPLX3, RNF10, SMG8, ZSWIM4, COIL, ARL6IP6, VTI1A, CHMP3, PREB, ABHD17A, ASF1A, POC1B-GALNT4,
ATP5MC2, ZNF408, GID8, SLC25A32, PIGO, RPL28, FAM110B, GALNT13, TNRC6C, PUS10, SPATA17, SKIDA1, RCC2, NAT9, DCTN1, BRMS1L, SZRD1, TFAM, TRIP6, KICS2, GGA2, IFT70A, CCAR1, TOB2, WDR36,
ARPP19, FUT8, SLC43A1, PLPP1, CIB4, DNMT3L, TBC1D8, PRDM2, CPNE5, CFAP36, CTNNBIP1, ASB13, NME3, DHX16, ARNT, NAAA, TMEM94, DHX37, APC2, ABL1, POLD2, RANBP1, FAM3C, HYDIN, CCDC122,
NXPH1, FAF2, MND1, AAGAB, PTP4A2, BCL6B, ADAMTS10, CKM, RAB10, MINDY4, CTNND1, GOLGA2, NFE2L3, C11orf52, RNF41, FBXO45, ACTR1B, GATA6, ST3GAL2, SMAP1, SECISBP2, CPPED1, DLST, PHLDA3, OSTM1,
EPC2, VWA7, TRIM3, ADORA2A, SLC25A33, TMEM97, SLC25A13, EMILIN3, HERC5, PER3, CDK19, EIF5B, RPN2, VIM, SYNRG, GPBP1, RBM12B, MRPL32, CDH24, CHD6, ZC4H2, WDR37, SMG9, FUZ, RACK1,
STXBP5L, C1orf52, COL16A1, ARMC1, PRRG1, STX7, HADH, COA4, ARHGAP17, HYAL1, MME, H2BC12, BTBD6, AKAP13, CCDC163, NXPE3, HYKK, NDUFB7, ZNF207, NCSTN, TEF, PAN3, RAB26, GEMIN8, DLGAP1,
CFAP77, NLRC5, SLC6A1, PLCH2, CCNYL1, LYSET, KRABD2, POLDIP2, CHMP2B, LSM3, RRM1, BOP1, AMOTL1, CBLL1, PRIM1, EVX1, ASAP2, PLCB2, CACNA1H, ERMP1, RCN1, ASIC3, TERF2, NEK11, TTC33,
TMEM163, FAM227B, CCDC87, C19orf53, TCP11L1, ASDURF, ZCCHC9, PRKX, GSTO1, NARS2, CCN1, SACS, C1orf74, CALML4, RNF175, EFNA5, DTL, DNAJB4, NAA25, TEX2, NOL7, EVA1C, TAMM41, IFNGR2, TBC1D23,
HOXA9, ZNF497, CEP112, UHRF1, ZDHHC4, RLF, SIPA1L3, ZNF33A, RALGAPA2, MFAP2, ZNF432, KCNIP3, CCDC125, RER1, CAMK1, ERF, KANSL2, TAF3, IL13RA1, USP22, MZT1, ZBTB4, ATAT1, ZNF607, EXOSC7,
EPC1, NIPSNAP1, RAB33B, ADHFE1, FUNDC1, NME7, HNRNPU, EEIG1, RHOF, CENPI, NAGA, OGFOD3, BCAR1, F8, SAP130, SUPT4H1, ATG4C, RABGGTA, CFAP299, PANO1, ZC3H4, LSMEM2, RPL37A, FBXO28, ARPIN,
GAS2, ST8SIA1, PICK1, KIAA0753, ICE2, MAPKBP1, TET1, ACTN4, RECK, SNAPC2, ZRSR2, TERF2IP, RNF169, RPL10, METTL8, FEZ1, KDM4A, GPC1, MAPRE2

Transcription factor: AFF1 (ALF transcription elongation factor 1)
